# negative regulation of bone mineralization

Organism: Homo sapiens
Source: Harmonizome dataset GO Biological Process Annotations 2025
Set type: biological process
Association: gene-biological process associations from curated gene annotations
Measurement: association by literature curation

Any process that stops, prevents, or reduces the frequency, rate or extent of bone mineralization. (Gene Ontology, GO_0030502)

Genes (14):
AHSG BCOR CCL3 CCR1 ECM1 ENPP1 FGF23 GREM1 PTK2B RFLNA RFLNB SRGN STATH TRPM4

Link: http://amigo.geneontology.org/amigo/term/GO:0030502
